# histone H3K9me2/3 reader activity

Organism: Rattus norvegicus
Source: Gene Ontology annotations
Aspect: molecular function
Evidence codes: IBA biological aspect of ancestor; IDA direct assay; IEA electronic annotation; ISO sequence orthology; ISS sequence or structural similarity

A histone reader that recognizes a histone H3 trimethylated at lysine 9. In some organisms, there is only H3K9me2, not H3K9me3, but this modification is recognized by homologous readers.

Genes annotated directly (8):
- Cbx2 (chromobox 2): enables, IBA; IEA; ISO
- Cdyl (chromodomain Y-like): enables, IBA
- Fgf2 (fibroblast growth factor 2): enables, IDA PMID:25071177; IDA PMID:27114539
- LOC120096627 (developmental pluripotency-associated protein 3-like): enables, IBA; ISO
- LOC120096971 (developmental pluripotency-associated protein 3-like): enables, IBA; ISO
- LOC134484061 (uncharacterized LOC134484061): enables, IBA
- Tnrc18 (trinucleotide repeat containing 18): enables, IEA; ISO
- Uhrf1 (ubiquitin-like with PHD and ring finger domains 1): enables, ISS; ISO

Genes annotated directly: enables, ISS; IBA; ISO (4):
Dppa3 Mphosph8 Hdgfl2 LOC134486429

Genes annotated directly: enables, ISO (14):
Atrx, Brd3, Cbx1, Cbx3, Cbx5, Cbx7, Cdyl2, Dppa3l2, Dppa3l4, Hltf, Phf13, Setdb1, Suv39h2, Suz12

Shown not to apply (1):
- Dpf2 (double PHD fingers 2): enables, ISO

Identifier: GO:0062072
Parent terms: is a histone H3 reader activity
